# CHEK1

Organism: Homo sapiens
Source: Harmonizome dataset KEA Substrates of Kinases
Set type: kinase
Association: substrate-kinase associations from low-throughput or high-throughput phosphoproteomics data
Measurement: association by data aggregation

checkpoint kinase 1. The protein encoded by this gene belongs to the Ser/Thr protein kinase family. It is required for checkpoint mediated cell cycle arrest in response to DNA damage or the presence of unreplicated DNA. This protein acts to integrate signals from ATM and ATR, two cell cycle proteins involved in DNA damage responses, that also associate with chromatin in meiotic prophase I. Phosphorylation of CDC25A protein phosphatase by this protein is required for cells to delay cell cycle progression in response to double-strand DNA breaks. Several alternatively spliced transcript variants have been found for this gene. [provided by RefSeq, Oct 2011] (NCBI Entrez Gene Database, 1111)

Genes (140):
AATF ADD1 ADD2 ADD3 ANKRD12 ARHGEF2 AURKB BAZ1A BLM BUD13 CAAP1 CAMSAP2 CCDC6 CDC25A CDC25B CDC25C CDK1 CDK13 CEP170B CHD7 CHEK1 CHTOP CLK3 CLSPN CSNK2B
CTR9 CTTN CWC25 DDX19A DDX19B DDX24 DRG2 E2F3 E2F6 EBNA1BP2 EML3 EPRS1 FANCD2 FANCE FEN1 FYTTD1 GOLGA4 GTF3C1 HDLBP HIVEP1 HNRNPA2B1 HNRNPM HSP90AA1 IDI1 INF2
ING1 KIFC1 KPNA1 KPNA2 LAMC1 LATS2 LIG1 LMNA LMO7 MAP2K1 MAP2K2 MAP4 MAPT MATR3 MCM4 MCM5 MDC1 MDM4 MED1 MINK1 MKI67 MYBBP1A MYCBP2 NCBP3 NEK11
NFKB1 NHS NUP153 OGT OSBPL11 PHF2 PHF8 PLRG1 POLDIP3 POP4 PPME1 PPP2R5D PROSER2 PRPF3 PRR5 PRRC2B PRRC2C RACGAP1 RAD51 RALY RANBP2 RASSF1 RAVER1 RB1 RBM14
RBM26 RBM42 RIF1 RPL13 RPL19 RRP12 SCAF11 SENP2 SEPTIN7 SIN3A SLTM SNCB SPEN SRRM2 SSBP1 STK4 SYK TBC1D4 TFDP1 TICRR TIMELESS TLK1 TLK2 TNK1 TP53
TP53BP1 TP73 TRIM28 TRIP12 UIMC1 WIZ XIAP XRCC6 YBX1 YBX2 YBX3 ZBTB11 ZC3HC1 ZNF395 ZNF638

Link: http://www.ncbi.nlm.nih.gov/gene/1111
